Phenotype: abnormal meiotic sister chromatid cohesion
Species: Schizosaccharomyces pombe
Database: PomBase single-locus phenotype annotations
Description: A cellular process phenotype in which cohesion between sister chromatids is abnormal during meiosis.
Identifier: FYPO:0002092
Synonyms: abnormal sister chromatid cohesion during meiosis
Parent terms: is a abnormal meiotic chromosome organization; is a abnormal cellular process during meiotic cell cycle; part of abnormal meiotic chromosome segregation
Child terms with annotated genes: decreased meiotic sister chromatid cohesion (3); decreased meiotic sister chromatid cohesion along chromosome arms (2); decreased meiotic sister chromatid cohesion at centromere (9); abolished meiotic sister chromatid cohesion at centromere during meiosis I (3)

Genes whose perturbation gives this phenotype (1):
- eso1 (mitotic cohesin N-acetyltransferase/DNA polymerase eta Eso1 fusion protein): eso1-G799D (amino_acid_mutation, Not assayed or wild type, microscopy) PMID:10779336

Further genes annotated to more specific terms (11):
bub1, moa1, mrc1, pat1, pds5, psm3, rad21, rec11, rec8, sgo1, spc7
